Phenotype: increased size of the somite
Species: Xenopus laevis
Database: Xenbase phenotype annotations
Description: An increase in the size of the somite.
Identifier: XPO:0103392
Synonyms: enlarged somite

Genes whose perturbation gives this phenotype (2):
- hhex.L (hematopoietically expressed homeobox L homeolog): mRNA injection PMID:10804173
- hhex.S (hematopoietically expressed homeobox S homeolog): mRNA injection PMID:10804173
